Transcription factor: ZNF583 (zinc finger protein 583)
Species: Homo sapiens
Database: ChEA3 tissue library, endocrine glands
Content: genes co-expressed with the factor in samples of this tissue

Co-expressed genes (300):
ABCB9, SHISAL2A, CTRC, IGHVII-44-3, RP13-198D9.4, GEMIN2, MPP4, CFAP92, PRELID2, RP11-307A17.2, SDR42E1, EFCAB5, ZNF773, DMBX1, FBXO48, CARD14, SEC14L4, C5AR2, FAM227A, MGC2752, MTND1P9, AC092933.4, ADGRF2P, FMO3, RP5-961K14.2,
MAS1, PODNL1, TMC7, AC005281.1, NPC1L1, AK7, TMEM217, TRIM46, RP3-403A15.5, BSND, LDHAL6A, AC098614.2, ZNF114, PRSS27, RP11-294O2.1, SHQ1, RTBDN, KCNA7, REXO1L1P, LANCL3, BCL7A, ALOX15, RPL21P33, TMEM130, ZNF599,
ZNF19, CMSS1, USP9YP4, KIRREL3, ZNF527, THOC5, SLC30A3, SPATA31C1, ANKUB1, RP4-701O16.5, NAGPA, MLKL, METTL2B, C2orf92, GAL3ST4, SPACA9, RP1-228H13.1, REEP2, ST13P15, TCF23, HSPE1P10, FOXRED2, CMC2, FSD1L, GOLGA6L1,
RNF157, PEAK3, MTND2P16, RP11-229P13.2, MAMDC4, PPIL6, KLHL33, RAB42, NME4, PDE6A, MTND5P9, EEF1A1P10, RP11-7D5.2, RP11-613F7.1, RP4-803A2.1, IRGM, AP2S1, ARMC9, AC156455.2, RP11-111F16.2, METTL22, RP11-57C19.2, SMIM11, KCNV1, H3P36,
CCDC196, GAPDHP62, DNAJC18, PSMG4, GPR157, RP11-9D8.1, SLC6A4, LTO1, BAIAP2L1, CRCP, RPS27P29, GLIPR1L2, ARF1P2, ZNF432, ZNF573, DNAH2, NDNF, ITK, LLPH, PCDHA9, EEF1GP3, DAPK1, TCF7L2, PHACTR3, CCDC200,
CYP51A1P1, ABHD1, FAM47B, MTHFD2P2, RP11-797H7.1, DAOA, RPS12P26, BCL2L14, ZFR2, LRRC49, ISG20L2, RP5-1000K24.2, COX4I1P2, ZNF670-ZNF695, EEF1GP7, UPB1, SLC7A10, OR1AB1P, HSPB2-C11orf52, DENND2A, NPM1P18, NDUFB6, HSPB2, TNFRSF13C, OPRD1,
REEP6, AC013474.4, TMEM213, COLEC12, TERF2, GDF5-AS1, NLRC3, CPT1C, PTK6, TPK1, SYT16, HHIPL1, DENND2C, CADPS, SNCAIP, NPFFR1, UBE2V2, ZNF713, IRF5, XKR4, VWA2, ZBP1, MTCO2P2, SH2D3C, POLR3K,
PAQR7, TMPRSS7, AC025335.1, GAPDHP72, RP11-804M7.1, C6orf141, ZNF382, BEND2, AUNIP, RCSD1, DDTL, SGSM1, TIMM10B, HERPUD2, FOXI3, AL354822.1, LA16C-431H6.6, SCN3B, SLC29A4, MDGA1, AP005901.1, RP11-553N16.1, ANKLE1, GAPDHP68, MRPS18C,
RPS4XP17, PPIE, ZNF766, MS4A10, CCT8P1, ROMO1, AP003068.18, CA6, TRIM7, TIGAR, RASA2, PDP2, CFAP20DC, RP11-339B9.1, RP11-726G1.1, HEMK2, RPLP0P2, TMIGD2, RP11-286N22.8, HAT1, CCDC162P, LGSN, NOL12, AC004453.8, WNT9B,
TMA16, ABCB7, AP4S1, MICOS10, EXOSC2, CTF1, UBE2F-SCLY, KCNB1, CATSPER2P1, CYP2R1, FRMD4A, APOF, RABAC1, TLCD2, NDE1, SEH1L, RP11-467J12.4, RPL21P135, GRM7, FAAP24, IGF2BP1, RHBG, RPP38, JHY, RAD9B,
LILRA5, IFI35, COQ10A, PNPT1, ACOT13, UIMC1, GINS4, ARL11, CTC-543D15.1, ZNF568, RPL23AP74, RP11-506B6.7, DGKE, HSPA4L, CTB-134H23.3, HSP90AB2P, PIWIL2, ZNF430, CTD-2547L16.3, TMEM239, R3HDM1, MT3, TCERG1, METTL16, SLC25A16,
ZNF969P, LSM11, SLC52A1, ANAPC13, SLC35E3, SIRPB2, GALNT6, CENPN, BUD23, FER1L6, SPATA2L, SPRYD4, OR7E94P, HMGB1P8, RPAIN, MTATP8P1, ZCCHC4, BNIP3P37, CACTIN, EEF1A1P12, MYO18A, PLA2G4D, CDHR4, PLA2G2C, KLHL27
